Organism: Canis lupus familiaris
Source: Gene Ontology annotations
Aspect: biological process
Evidence codes: IBA biological aspect of ancestor; IDA direct assay; IEA electronic annotation; ISS sequence or structural similarity

Genes annotated directly (6):
- CRYM (crystallin mu): involved in, IBA; IEA
- DIO1 (iodothyronine deiodinase 1): involved in, IBA; IEA
- DIO2 (iodothyronine deiodinase 2): involved in, IEA
- IYD (iodotyrosine deiodinase): involved in, IBA; IEA
- SULT1A1 (sulfotransferase family, cytosolic, 1A, phenol-preferring, member 1): involved in, ISS
- SULT1B1 (sulfotransferase family 1B member 1): involved in, IDA PMID:11368519; IEA

Further genes annotated to more specific terms (9):
CGA, CPQ, CTSK, DUOX1, DUOX2, SLC26A7, SLC5A5, TG, TPO

GO term: thyroid hormone metabolic process
The chemical reactions and pathways involving any of the compounds secreted by the thyroid gland, largely thyroxine and triiodothyronine.
Identifier: GO:0042403
Synonyms: thyroid hormone metabolism
Parent terms: is a modified amino acid metabolic process; is a phenol-containing compound metabolic process; is a hormone metabolic process
Child terms with annotated genes: thyroid hormone generation (9); thyroid hormone catabolic process (1)
